# RO0274406-000

Organism: Homo sapiens
Source: Probes & Drugs

Targets (20):
- CCNE2 (cyclin E2): biochemical pActivity 7.46
- CCNE1 (cyclin E1): biochemical pActivity 7.46
- PDXK (pyridoxal kinase): inhibitor; biochemical pActivity 6.08
- CDK2 (cyclin dependent kinase 2): biochemical pActivity 7.46
- PKM (pyruvate kinase M1/2): inhibitor; biochemical pActivity 6.04
- CCND1 (cyclin D1): biochemical pActivity 6.51
- ACOX1 (acyl-CoA oxidase 1): inhibitor; biochemical pActivity 5.85
- GSK3A (glycogen synthase kinase 3 alpha): inhibitor; biochemical pActivity 6.3
- NME2 (NME/NM23 nucleoside diphosphate kinase 2): inhibitor; biochemical pActivity 5.77
- CCNA1 (cyclin A1): biochemical pActivity 6.6
- COX5A (cytochrome c oxidase subunit 5A): inhibitor; biochemical pActivity 6.08
- PGK1 (phosphoglycerate kinase 1): inhibitor; biochemical pActivity 7.42
- HSPE1 (heat shock protein family E (Hsp10) member 1): inhibitor; biochemical pActivity 7.22
- CDK1 (cyclin dependent kinase 1): biochemical pActivity 6.51
- HSP90AA1 (heat shock protein 90 alpha family class A member 1): inhibitor; biochemical pActivity 5.86
- CDK4 (cyclin dependent kinase 4): biochemical pActivity 6.6
- MAPK1 (mitogen-activated protein kinase 1): inhibitor; biochemical pActivity 5.91
- GSK3B (glycogen synthase kinase 3 beta): inhibitor; biochemical pActivity 6.33
- KDR (kinase insert domain receptor): biochemical pActivity 7.14
- PTK2 (protein tyrosine kinase 2): biochemical pActivity 5.16
